# Golgi reassembly

Organism: Gallus gallus
Source: Gene Ontology annotations
Aspect: biological process
Evidence codes: IBA biological aspect of ancestor; IEA electronic annotation

The reformation of the Golgi following its breakdown and partitioning contributing to Golgi inheritance.

Genes annotated directly (4):
- PDCD10 (programmed cell death 10): involved in, IBA; IEA
- STK25 (serine/threonine kinase 25): involved in, IEA
- VCPIP1 (valosin containing protein interacting protein 1): involved in, IBA
- YWHAZ (tyrosine 3-monooxygenase/tryptophan 5-monooxygenase activation protein zeta): involved in, IEA

Identifier: GO:0090168
Synonyms: Golgi apparatus reassembly
Parent terms: is a Golgi organization; is a cellular component assembly; part of Golgi inheritance
